Organism: Schizosaccharomyces pombe
Source: PomBase single-locus phenotype annotations

Genes whose perturbation gives this phenotype (5):
- pts1 (proteasome core particle subunit beta 5): pts1-732 (unknown, Not assayed or wild type, Western blot assay) PMID:20133687
- rpn11 (proteasome regulatory particle lid subunit RPN11): pad1-932 (unknown, Not assayed or wild type, Western blot assay) PMID:20133687
- rpn12 (proteasome regulatory particle lid subunit RPN12): mts3-1 (unknown, Not assayed or wild type, Western blot assay) PMID:20133687; mts3-1 (unknown, Not assayed or wild type, Other) PMID:20133687
- sam1 (S-adenosylmethionine synthetase): sam1-1 (amino_acid_mutation, Not assayed or wild type, Western blot assay) PMID:30240645; sam1-3 (amino_acid_mutation, Not assayed or wild type, Western blot assay) PMID:30240645
- ump1 (proteasome maturation factor Ump1): ump1-346 (unknown, Not assayed or wild type, Western blot assay) PMID:20133687

Phenotype: decreased protein level during G0
A cell phenotype in which the amount of protein measured in a cell is lower than normal when the cell is in G0 phase. Total protein or a specific protein may be affected.
Identifier: FYPO:0003865
Synonyms: decreased protein level during cell quiescence; decreased protein level during quiescence; reduced protein level during G0
Parent terms: is a decreased protein level; is a decreased level of substance in cell during G0
